# Chromsome breakage (HP:0040012)

Organism: Homo sapiens
Source: Enrichr library Human Phenotype Ontology
Set type: genes associated with a phenotype
Resource: http://www.human-phenotype-ontology.org/

Genes (9):
BRCA2 BRIP1 FANCA FANCC FANCD2 FANCE FANCI PALB2 RAD50
